# Emaciation

Organism: Homo sapiens
Source: Rat Genome Database disease ontology annotations
Evidence codes: EXP inferred from experiment

Clinical manifestation of excessive LEANNESS usually caused by disease or a lack of nutrition (MALNUTRITION).

Genes annotated directly (1):
- MGME1 (mitochondrial genome maintenance exonuclease 1): EXP from CTD PMID:23313956

Further genes annotated to more specific terms (36):
ATP2A1 ATP2A2 AZGP1 BARD1 CD27 CDH6 CEBPB COQ7 CXCL8 DDX42 GDF15 GHRL IGF1 IL1B IL1RN IL6 JAK2 LPIN1 LTA MAP3K7 MC4R MEFV MSTN MYD88 NALCN
PARL PPARA PTGS2 PTHLH SLC25A4 TFAM TGFB1 TNF TNFRSF1A TYMP ZFP36

Identifier: DOID:9000498
Synonyms: Emaciations
Parent terms: is a Weight Loss
Child terms with annotated genes: Cachexia (36)
